export from the mitochondrion
Bos taurus, Gene Ontology annotations

The directed movement of substances from the mitochondrion to the cytosol.

Identifier: GO:0170037
Parent terms: is a mitochondrial transmembrane transport
Aspect: biological process
Evidence codes: IEA electronic annotation

Genes annotated directly (1):
- ABCB10 (ATP binding cassette subfamily B member 10): involved in, IEA
